Compound: Emtricitabine
Species: Homo sapiens
Database: DSigDB
Evidence: text mining of abstracts

Genes named with it (6):
- AGRP (agouti related neuropeptide): PMID 24759064, 20556768, 22820612, 21992592, 20233398, 23666392
- CD4 (CD4 molecule): PMID 24098764, 22050695, 21933752, 22858089, 20517472, 23527217
- CYGB (cytoglobin): PMID 24144898, 23687222, 24065329, 20040702, 23210255
- HLP (hyperkeratosis lenticularis perstans): PMID 23687222, 22748590, 20040702, 24584107, 23210255, 22748591
- NLRP2 (NLR family pyrin domain containing 2): PMID 22936892, 22997147, 22592092, 23337366, 24947533, 21811136
- SRY (sex determining region Y): PMID 23764624, 21270743, 23633402, 24093809, 23111578, 21464249
